GO term: translational termination
Species: Caenorhabditis elegans
Database: Gene Ontology annotations
Description: The process resulting in the release of a polypeptide chain from the ribosome, usually in response to a termination codon (UAA, UAG, or UGA in the universal genetic code).
Identifier: GO:0006415
Synonyms: translation termination; translational complex disassembly
Parent terms: is a protein-containing complex disassembly; part of translation
Child terms with annotated genes: cytoplasmic translational termination (1); mitochondrial translational termination (2)
Aspect: biological process
Evidence codes: IBA biological aspect of ancestor; IEA electronic annotation

Genes annotated directly (2):
- erfa-3 (GTP-eEF1A C-terminal domain-containing protein;Tr-type G domain-containing protein): involved in, IBA
- abce-1 (ABC transporter, class E): involved in, IBA

Genes annotated directly: involved in, IEA (4):
mtrf-1L, mrpl-58, T23B5.4, erfa-1

Further genes annotated to more specific terms (1):
- mrrf-1 (Ribosome-recycling factor, mitochondrial)
